# PIP(18:0/20:3(5Z,8Z,11Z))

Organism: Homo sapiens
Source: Harmonizome dataset HMDB Metabolites of Enzymes
Set type: metabolite
Association: protein-metabolite associations by manual literature curation
Measurement: association by literature curation

Genes (80):
- PIGH (phosphatidylinositol glycan anchor biosynthesis class H)
- PLCB4 (phospholipase C beta 4)
- PITPNM2 (phosphatidylinositol transfer protein membrane associated 2)
- ATP10D (ATPase phospholipid transporting 10D (putative))
- ATP11C (ATPase phospholipid transporting 11C (ATP11C blood group))
- ATP11B (ATPase phospholipid transporting 11B (putative))
- PIGO (phosphatidylinositol glycan anchor biosynthesis class O)
- PLSCR4 (phospholipid scramblase 4)
- ATP11A (ATPase phospholipid transporting 11A)
- PIGZ (phosphatidylinositol glycan anchor biosynthesis class Z (Gwada blood group))
- PIK3CG (phosphatidylinositol-4,5-bisphosphate 3-kinase catalytic subunit gamma)
- ATP9A (ATPase phospholipid transporting 9A)
- PITPNC1 (phosphatidylinositol transfer protein cytoplasmic 1)
- PIGX (phosphatidylinositol glycan anchor biosynthesis class X)
- PIGU (phosphatidylinositol glycan anchor biosynthesis class U)
- PTEN (phosphatase and tensin homolog)
- PLCZ1 (phospholipase C zeta 1)
- PLCE1 (phospholipase C epsilon 1)
- PIK3CD (phosphatidylinositol-4,5-bisphosphate 3-kinase catalytic subunit delta)
- PITPNM3 (PITPNM family member 3)
- PLCXD3 (phosphatidylinositol specific phospholipase C X domain containing 3)
- PLCG1 (phospholipase C gamma 1)
- PLCD4 (phospholipase C delta 4)
- PIGM (phosphatidylinositol glycan anchor biosynthesis class M)
- ATP8B3 (ATPase phospholipid transporting 8B3)
- ATP8B4 (ATPase phospholipid transporting 8B4 (putative))
- ATP8B2 (ATPase phospholipid transporting 8B2)
- PITPNA (phosphatidylinositol transfer protein alpha)
- PLSCR1 (phospholipid scramblase 1)
- PIGL (phosphatidylinositol glycan anchor biosynthesis class L)
- PIGV (phosphatidylinositol glycan anchor biosynthesis class V)
- PLCH1 (phospholipase C eta 1)
- PLEKHA8 (pleckstrin homology domain containing A8)
- ATP8A2 (ATPase phospholipid transporting 8A2)
- PLCG2 (phospholipase C gamma 2)
- INPP5D (inositol polyphosphate-5-phosphatase D)
- PIK3CB (phosphatidylinositol-4,5-bisphosphate 3-kinase catalytic subunit beta)
- PIP4P1 (phosphatidylinositol-4,5-bisphosphate 4-phosphatase 1)
- PIGF (phosphatidylinositol glycan anchor biosynthesis class F)
- PIGC (phosphatidylinositol glycan anchor biosynthesis class C)
- ACAP1 (ArfGAP with coiled-coil, ankyrin repeat and PH domains 1)
- PLCB1 (phospholipase C beta 1)
- PIP4P2 (phosphatidylinositol-4,5-bisphosphate 4-phosphatase 2)
- PREX1 (phosphatidylinositol-3,4,5-trisphosphate dependent Rac exchange factor 1)
- PIGW (phosphatidylinositol glycan anchor biosynthesis class W)
- TPTE2 (transmembrane phosphoinositide 3-phosphatase and tensin homolog 2)
- INPPL1 (inositol polyphosphate phosphatase like 1)
- PIGY (phosphatidylinositol glycan anchor biosynthesis class Y)
- PLSCR2 (phospholipid scramblase 2)
- PIGQ (phosphatidylinositol glycan anchor biosynthesis class Q)
- PIGG (phosphatidylinositol glycan anchor biosynthesis class G (EMM blood group))
- PLCB2 (phospholipase C beta 2)
- PIGS (phosphatidylinositol glycan anchor biosynthesis class S)
- PLSCR3 (phospholipid scramblase 3)
- ATP8B1 (ATPase phospholipid transporting 8B1)
- PIGT (phosphatidylinositol glycan anchor biosynthesis class T)
- PLCXD1 (phosphatidylinositol specific phospholipase C X domain containing 1)
- PLCH2 (phospholipase C eta 2)
- PITPNM1 (phosphatidylinositol transfer protein membrane associated 1)
- ATP10A (ATPase phospholipid transporting 10A (putative))
- CAVIN2 (caveolae associated protein 2)
- PLA1A (phospholipase A1 member A)
- PLCD1 (phospholipase C delta 1)
- PLCXD2 (phosphatidylinositol specific phospholipase C X domain containing 2)
- PIK3CA (phosphatidylinositol-4,5-bisphosphate 3-kinase catalytic subunit alpha)
- PIK3C3 (phosphatidylinositol 3-kinase catalytic subunit type 3)
- PIGB (phosphatidylinositol glycan anchor biosynthesis class B)
- ASAP1 (ArfGAP with SH3 domain, ankyrin repeat and PH domain 1)
- ATP8A1 (ATPase phospholipid transporting 8A1)
- PLCD3 (phospholipase C delta 3)
- PTDSS1 (phosphatidylserine synthase 1)
- PISD (phosphatidylserine decarboxylase)
- PLSCR5 (phospholipid scramblase family member 5)
- PLCB3 (phospholipase C beta 3)
- PITPNB (phosphatidylinositol transfer protein beta)
- PTDSS2 (phosphatidylserine synthase 2)
- PIGN (phosphatidylinositol glycan anchor biosynthesis class N)
- PIGA (phosphatidylinositol glycan anchor biosynthesis class A)
- ATP10B (ATPase phospholipid transporting 10B (putative))
- PLTP (phospholipid transfer protein)

Link: http://www.hmdb.ca/metabolites/HMDB09954
